Transcription factor: TEAD1 (TEA domain transcription factor 1)
Species: Homo sapiens
Database: ChEA3 tissue library, innate immunity
Content: genes co-expressed with the factor in samples of this tissue

Co-expressed genes (300):
YAP1, NCKAP1, NR2F2, ZFYVE9, DZIP1, CAP2, ADGRL2, MID1, PTPN21, FAT4, ZNF521, SGCB, LRCH2, ZNF711, FAT1, ZNF532, ZNF536, ROBO1, CACHD1, PGAP4, TRIM2, PRICKLE2, IRS1, RBFOX2, LRP6,
MAGI1, PCDHB2, FAM171B, DLG5, YES1, DDAH1, JAM3, TMEM47, PCDH10, TJP1, TSPAN5, GLI3, NCAM2, PARD3B, SMARCA1, PCDH7, PDZRN3, PARD3, PCDH17, TOX3, SPTBN1, SOX9, CACNA2D1, ABI2, PPP1R3C,
NEO1, FHOD3, PAX3, MYH10, GRIA3, RCN1, ENAH, AFAP1, CNN3, DACH1, SCRN1, WNT3, SDK1, VANGL2, CDH2, DLG3, SGCE, EFNB2, GRIA4, NOS1AP, TRPC1, CLIP3, FAM184A, PAM, AGAP1,
NFASC, PTPRG, ANK2, CTNND2, KIAA1549L, CRISPLD1, CDC42BPA, FSTL5, EPB41L4B, ADGRL3, MMP16, ADGRB3, EGFR, SYT11, LRRC4C, NBEA, FMN2, SLAIN1, MN1, RP3-403A15.5, MAP6, RFX3, ZIC3, CXADR, WNK3,
FNBP1L, TNKS, PEG3, COL4A5, SV2A, FAT3, PREPL, TUSC3, JAM2, NOL4, STOX2, FZD3, TENM3, FAM171A1, MBOAT2, SEPTIN11, PCDHGB4, ANKRD50, PCDHA6, ASXL3, GPRASP2, TCAF1, IGDCC4, CADM2, SNAP91,
KIRREL1, FIGN, SLC35F1, FBXL7, ANTXR1, MAGI3, ZIC1, PFN2, PPFIA2, MPDZ, RCN2, KIF5C, MAPK10, PCLO, TMEM178B, PGAP1, DPP10, ARHGAP21, RUFY3, PTPRD, PYGO1, CASK, DCLK2, WASF1, ZIC5,
DCLK1, TMEM200C, KIF21A, GPM6B, TSPAN6, ADCY6, MAP2, MEGF10, RSF1, SEMA6A, AFDN, MYEF2, ZNF608, MAP9, SCN3A, RAB6B, ZEB1, KIF5A, PLS3, LRP4, FLRT3, NOVA2, WASF3, SCHIP1, PCDHGB7,
TMEFF1, PPP1R9A, IRX2, SERTAD4, SOX11, PNMA2, KIAA1549, NREP, NAP1L3, TTC3, AKT3, PCDH18, NINL, KCTD3, POU3F2, NECTIN3, VGLL3, CSRNP3, PAK3, ELMOD1, LIFR, SORBS1, POU3F3, NAP1L1, CASD1,
PCDHB10, ARHGEF25, RFX4, NOVA1, CLSTN1, PCDHB5, NUDT3, CPE, NRG3, PCDHGB6, ST8SIA1, ZFHX4, ARHGAP39, LRATD2, KIF3A, GRIA1, ROBO2, ARFGEF3, SCN8A, CHN1, TSPYL4, LSM14A, LRIG1, NMNAT2, CRB2,
POU3F4, ELAVL2, ADCY1, PTPRF, ID4, KAZN, ZIC2, KIF3C, TP53BP1, DYNC1LI2, NFIA, FGFR1, RGMB, ERBB4, THSD7A, NLGN4X, AKAP6, DCX, FEZ1, WWTR1, KIAA0408, CHL1, FIBIN, AP2B1, ARHGAP35,
DLG2, PLPPR4, MEX3A, UNC5D, CLVS2, GAREM1, BSN, FOXP2, NRCAM, PPFIA3, CNTN1, MTCL1, NFIX, PDE3A, MLF1, QKI, TMEFF2, NYAP1, DNALI1, FBXO11, LRRC7, GOLGA2P10, HMGN1, PNMA8A, ST8SIA2,
PRSS12, ADGRA3, BCL9, ZIC4, SOBP, TMEM132C, BICD1, PHF21B, NPAS3, RUNX1T1, TENM2, DPYSL3, GOLM1, MCC, ARK2C, NUDT11, SOX1, SEPTIN3, MAP1B, KIF1A, RCOR2, MSL1, B3GALNT1, LRRN3, SYT1
